corpse engulfment initiation variant
Caenorhabditis elegans, WormBase phenotype annotations

Animals exhibit variations in recognition of cell corpses and initiation of corpse engulfment, compared to controls.

Identifier: WBPhenotype:0002395
Parent terms: is a engulfment failure by killer cell

Genes whose perturbation gives this phenotype (1):
- ced-1 (Cell death abnormality protein 1): (allele) WBPaper00048406
